GO term: glyceraldehyde-3-phosphate metabolic process
Species: Mus musculus
Database: Gene Ontology annotations
Description: The chemical reactions and pathways involving glyceraldehyde-3-phosphate, an important intermediate in glycolysis.
Identifier: GO:0019682
Synonyms: glyceraldehyde 3-phosphate metabolic process; glyceraldehyde 3-phosphate metabolism; glyceraldehyde-3-phosphate metabolism
Parent terms: is a aldehyde metabolic process; is a organophosphate metabolic process; is a carbohydrate derivative metabolic process
Child terms with annotated genes: pentose-phosphate shunt, non-oxidative branch (6); glyceraldehyde-3-phosphate biosynthetic process (12)
Aspect: biological process
Evidence codes: IDA direct assay; IEA electronic annotation; ISO sequence orthology

Genes annotated directly (2):
- Taldo1 (transaldolase 1): involved in, ISO; IEA
- Tpi1 (triosephosphate isomerase 1): involved in, IDA PMID:15155459

Further genes annotated to more specific terms (15):
Pgk1, Mdh1, Pcx, Pck1, Eno1, Gapdh, Pgam1, Slc25a10, Shpk, Rpe, Rpia, Mdh2, Tkt, Gpd1, Tktl2
